Organism: Homo sapiens
Source: Rat Genome Database disease ontology annotations
Evidence codes: EXP inferred from experiment; IAGP association of genotype and phenotype

Genes annotated directly (1):
- NOD2 (nucleotide binding oligomerization domain containing 2): EXP from CTD PMID:11528384; IAGP from ClinVar; IAGP from OMIM; 22 more | susceptibility, IAGP PMID:11528384; IAGP PMID:15812565; IAGP PMID:19116920; 1 more

Disease: Blau syndrome
A syndrome characterized by familial granulomatous arthritis, uveitis and skin granulomas. It has material basis in heterozygous mutations in the NOD2 gene.
Identifier: DOID:0050678
Synonyms: ACUG; arthrocutaneouveal granulomatosis; BLAUS; familial granulomatosis, Blau type; Familial Juvenile Systemic Granulomatosis; Granulomatous inflammatory arthritis, dermatitis, and uveitis, familial
Parent terms: is a autosomal dominant disease; is a uveitis; is a synovitis; is a arthritis; is a Early-Onset Sarcoidosis
